Factor: Chro (Chromator)
Species: Drosophila melanogaster
Database: ChIP-Atlas target genes
Method: ChIP-seq peaks within 1 kb of the transcription start site, averaged over public experiments; at most 1,000 genes are listed

Genes ranked by mean peak score (1000):
ORY mys fs(1)h Vha55 Snx3 CrebB CG3548 ATPsynF NAT1 trbd dmt BTBD9 Atg8a Abl Snx27 TER94 Galphai RpL30 Sar1 CG13096 RpL23A stl CycB Unc-76 CG16903
bun stx ras ast S RpL23 CG13531 RpL3 CG6693 Meltrin Mapmodulin Rab26 Pc Top2 CG10026 THADA Hers CG6621 RhoGAP19D CG1812 lectin-22C Su(dx) smg CG5087 CkIalpha
ro T48 Pits CG6073 CG34130 CG42340 CG3918 Lac alt CG7655 drongo CG17746 Dpm3 Nrg RpS29 CG12054 ATPsynC RpS28a Mgat2 Axn Lk6 alphaTub84B Tailor Ufd1 NaPi-III
Rop Ras64B CG9902 trx Or9a Neb-cGP Socs16D Eaf RpL7 Ripalpha CG2059 CG1677 sowah Rpp20 COX6B CG33932 CG18809 PAN3 CG32486 Bre1 Iswi CG33672 Mvk RpL37-1 RpL37A Wdr62
Cyfip Fkbp39 mRpL47 Kdm3 CG8176 mib1 inc CG14795 cindr RpL41 NaCP60E smo CG17078 jagn RhoU Naxe beta-PheRS Khc-73 hts CalpA CG2924 Set2 CG1998 esc l(3)psg2
bel Tlk Rala CSN6 RpL14 Nelf-E dod step CG1416 Tm1 CG42788 Ulp1 RpS30 hppy CG7326 Dora ArfGAP1 CG4612 Brca2 Ilk Trmt112 fl(2)d CG13339 g cyst
Marf1 CG10600 CG9175 p47 Caf1-180 PhKgamma wuho Top3beta betaCOP NSD BOD1 snRNP-U1-C gukh Sgt1 Dpit47 Adf1 eIF2gamma TfIIA-S Su(var)3-9 Set Sse Cortactin AnxB9 hpo CG15120
RYBP Sfmbt CG5439 CG43925 aqz Dd CG1486 Spec2 RpL13A Dph4 fy emb arr Ptpmeg2 atl Syx18 Sans SCCRO3 r-l dmrt93B Pli pico Zdhhc8 Nup205 BCL7-like
CG12702 Hydr1 CG18659 Tpst CG46311 eIF4G2 CG33111 mRpL13 CG10602 HUWE1 mad2 cno Pi3K68D wap Usp2 sba CG31141 Ets97D Tsp96F SppL Sirt2 CG4360 Ube3a CG7600 RpL17
pod1 Pde11 CG15160 C3G CG11964 Sin3A Amph TAF1B Invadolysin RpL22 aux CG31516 dock CG3862 Tgi Abp1 sra Bin1 Spn88Eb Mau2 e(y)3 Rcd-1 Usp15-31 htk cmet
cana Jasper CG15528 Map205 Gug CG6983 Socs36E CG17681 Mbs Diap1 l(3)73Ah CG32163 CG31021 CG2246 Hacd2 Nelf-A CG3337 CG31457 c12.2 c12.1 Rab30 Caper Trf4-1 CG12112 Syx16
HERC2 cib PpV Atx2 CG6966 bbc CG33170 CG33169 nudC Ltn1 CG9674 CG9300 pkaap crp Prosalpha5 vap CG12698 mus301 Setx nanos P5cr-2 CG5823 CG11779 trc CG32221
Klp98A eIF4E1 FAM21 CG11180 mRpL53 CG33155 AGO1 CG30195 CG2852 CG10565 SNF4Agamma dome Ubqn hang AnxB11 CG14252 Tfb5 Rtnl1 CG31917 CycA Sos Pep CG16888 Lnk Rubicon
RpL34b CG8132 CG30471 Drp1 Rpn1 G9a CG3038 ave Rpn6 Doa CG33203 CG11263 nmo Pop4 CG42354 vas solo TfIIS Mfe2 CG3847 shtd CG6299 CG6294 RIOK2 GlnRS
Mms19 Kat60 Cpsf160 Asx UQCR-Q Syx17 blw CG42260 Usp10 mRpS16 cg CG3638 Pglym78 CG11882 Mat1 gro rdgBbeta CG7881 hop Tim8 UQCR-14 Rab2 Mob4 N Sap-r
MED19 CG7430 CkIIbeta CG6695 CG31125 wac DIP2 upSET Nprl3 Dap160 pths Nct CG7006 Ogdh bocks CG8312 polo Uba1 dia Rhau RpS4 CG31122 imd EDTP Dp1
egl CG13560 spoon Usp16-45 Drat Cyt-b5 grsm Spc25 CG6999 tun bdg CG8249 Gga shi Vamp7 Sting SMC1 Fib Fancm CG3085 Tango5 ewg CG3777 spg Apc
mago Tmtc3 Sec61alpha Daxx spin vimar CG30156 CG17002 p24-1 Wee1 CG3626 Su(var)2-HP2 Sec61beta NFAT CG2691 Rrp42 Prosbeta1 CCT2 Frl CG13484 CG12163 Rabex-5 Ufl1 CG1943 stc
rux eag MCTS1 CG9030 RpS10b RpS16 CG4294 unc-119 Polr2F cic mnb CG6788 kuk Keap1 CG13917 SelT Rnp4F slmb Top1 CG5793 wts dj-1beta Tsp42Ee Tsp42Ed CG18278
rg CG32767 CG15465 CG14657 CG13692 CG11885 tgo SkpA Hmt4-20 Roe1 DPCoAC CG5180 Nadk1b mthl1 SNRPG Hsp68 Ubc6 bic CG17574 RpS19a Rok cnn Golgin97 Phf7 CG9577
zpg Rexo5 flw Psf3 TAF1C-like MESK2 RpS14a Dhdds Mpcp2 CG43246 ERp44 CG3632 msn RpL8 Sirt4 CG4119 IFT52 COX5B PPP4R2r CG2887 unc CG15445 HSPC300 Cisd2 CG3163
Brd8 mrj bsf Src64B Ntf-2r HDAC1 CG7798 Creld lds CG10445 put His4r RtGEF La LeuRS-m Dhc64C CG11050 ckn aPKC wcy vib Rho1 CG8414 CG4949 CG10011
QIL1 Mcm3 Usp1 Ptip Regnase-1 Gbeta76C CG8765 Jupiter CG14710 CG13970 mms4 Srp14 EloB Caf1-55 Nop10 CG31344 CSN3 CG11456 Sumo Vps16A TrpRS alph CG31041 RpLP0-like 14-3-3zeta
Rpt6 l(2)34Fd Rab14 ScpX CG17597 bys RpS6 Remo bc10 Taf1 wapl eIF4H1 Orc5 CG34015 Arpc1 sordd1 CG3662 csw Sxl xmas baz MFS16 CG34203 CG5674 eIF3d1
tej Ntf-2 Usp7 CG42512 CG32573 Cdc27 RhoGAPp190 tefu Hsc70-4 Pym CG4502 Su(H) CIAPIN1 Pat1 Agpat1 conv Sps1 CG9171 norpA mRpL33 CG44001 CG44000 CG33995 CG31650 slim
Ttd14 Not1 Nt5c Hipk Cypl OstDelta CG14488 Galphaq CG45086 Zmynd8 CG8064 CG14312 raskol CG8173 yrt ck CG33679 CG32409 RpS15 Cks30A CG4927 Srrm1 Nipsnap Rme-8 Spn
nsl1 c(3)G Acyp2 PolA1 rgr Lnpk CG2519 eIF2alpha Sirup RhoBTB Ide CG7227 CG5114 CG9801 Nasp Ziz Obp28a Zip99C CG34133 Ino80 Aptx Capr Idh3b AMPdeam mEFTs
Dhc36C Paip2 Sf3a1 Irc sesB Ant2 Ubr1 Rap1 crok CG6583 goe CG9344 U2A RpLP2 CG30389 Chc CG3744 CG31381 CG11089 stau Spn55B vsg SH3PX1 Slu7 Pkc98E
hyd RpS15Aa Mpc1 CG42613 CG15747 foi GstO1 Septin4 CG4678 RpL11 dsd Tusp jvl eff P5CDh1 Prx2 klar BORCS6 mus101 alc Mrgn1 CG8788 CG44286 CG5273 nero
CG1910 mei-38 Rab27 squ grp nuf nan lig Nf-YB CG17977 CG10462 CG6153 CG31957 CCT4 Ste12DOR heph CG2003 Naus Hsp60A Sfp26Ad Gpdh1 Syx7 RpL18A MESR4 Dlg5
CG4970 Alp1 CG14563 Ptp61F 312 Dronc CG6685 tok CG13630 RpL32 CG7943 dgo Prosbeta5 rumi Usp12-46 CG7029 Ube4B CG5913 CanA-14F CG13014 ssp2 Nxf3 Meics jumu Lrp4
CycD pds5 Mppe tko Scsalpha1 Atg13 Hr39 CG31626 X11L PIG-C Dpm2 CG12016 CG9992 CG4239 Sf3b1 Nle CG30059 SmE CG34132 COX7AL2 CG10874 Gint3 CG42306 Secp43 ND-B8
NHP2 pst Sec63 Fem-1 Usp32 Rab8 Kpc1 CG42542 robo1 sktl CG9107 Dok Atg5 slmo IPIP CG34179 CG10038 eIF3f1 vers RpS25 CG4820 lin-52 CG15771 Pomp porin
SmydA-3 sax mor Nop17l Hel89B milt eIF4A chic Kr-h2 CG9154 nudE CG6707 CG46387 Rab35 Galk CG7044 Tbc1d22 CG5068 botv CG15117 mip120 omd flfl CheA56a CG30122
lin Pgi spirit alpha-Man-IIb CG12065 CG5510 Srp54k Gen CG4853 Sik3 CG42855 EndoA CG14292 RpS12 Adk2 Txl CG10576 Rca1 Aatf CycT ash1 Taf6 Fsn Dp Cbl
Nsun5 CG42359 RpS23 Myb CG46440 RpL35 Rab18 Jra CG2875 AstA-R1 GILT2 Kyat mRpS21 Droj2 yki Gpat4 Taf9 MCU I-2 Tfb1 HP5 Evi5 CG7546 CG4896 Cpes
CG5569 Grip91 CG18011 Trc8 SCaMC mam Ssu72 RN-tre CG14223 Smyd5 Oga CG14478 px dgt3 Prosalpha3 CG11362 Atf-2 SREBP Gyc76C CG42637 Ero1L stmA Scm Dh44 Cdk2
lute Rpn10 CG7457 WASp pps Dip-C pAbp Cul5 Bicra toc crol Syx1A ND-B14.5B Pcif1 STUB1 RpL31 CG12929 ncm SLIRP2 Mkk4 CG3808 zip uzip mRpL55 cdi
RpS5a Osbp Chchd2 ATPsynD Uba5 Spt7 RpS27 Nup37 Hsp110 CG15814 Crtc CG4364 eIF2A CG6479 Vha68-2 UbcE2M Dhps Spt-I GLaz Nup153 CG9784 RpS21 eas JIL-1 cn
CanB2 Men-b CG6051 Zwilch CG1542 Strip Gtpx CG11444 SpdS SoYb Ndf Calr CG31875 wdb Roc2 Buffy CG12121 ball His2Av kibra alpha-Man-Ia CG2909 Tomosyn Hacl
